Organism: Drosophila melanogaster
Source: Alliance of Genome Resources curated wild-type expression

Genes expressed here (1):
- Oamb (Octopamine receptor in mushroom bodies): (adult stage, in situ reporter) PMID:25728694

Structure: TH negative neuron associated with PAM cluster
Neuron associated with the protocerebral anterior medial (PAM) cluster that does not express tyrosine hydroxylase (TH). These neurons innervate slices 1, 2 and 4 of the mushroom body gamma lobe.
Identifier: FBbt:00047184
Parent terms: is a adult neuron; part of adult brain
